increased B-1a cell number
Mus musculus, Mouse Genome Informatics, Mammalian Phenotype annotations of single-gene genotypes

greater number of the B-1 B cell subset bearing the CD5 surface marker

Identifier: MP:0008167
Synonyms: increased number of B-1a cells
Parent terms: is a increased B-1 B cell number; is a abnormal B-1a B cell morphology

Genes whose perturbation gives this phenotype (19):
- Klhl6 (kelch-like 6): Klhl6<M3Btlr>/Klhl6<M3Btlr>
- Bank1 (B cell scaffold protein with ankyrin repeats 1): Bank1<tm1Kuro>/Bank1<tm1Kuro> PMID:16546095
- Ebf1 (early B cell factor 1): Ebf1<m2Btlr>/Ebf1<m2Btlr>
- Ptpn6 (protein tyrosine phosphatase, non-receptor type 6): Ptpn6<m3Btlr>/Ptpn6<+>
- Cd22 (CD22 antigen): Cd22<m3Btlr>/Cd22<m3Btlr>; Cd22<m4Btlr>/Cd22<m4Btlr>
- Tg (thyroglobulin): Tg<m4Btlr>/Tg<m4Btlr>
- Tnip1 (TNFAIP3 interacting protein 1): Tnip1<m1Btlr>/Tnip1<m1Btlr>
- Cd6 (CD6 antigen): Cd6<tm1Linf>/Cd6<tm1Linf> PMID:27909060
- Rorc (RAR-related orphan receptor gamma): Rorc<m3Btlr>/Rorc<m3Btlr>
- Xrcc5 (X-ray repair complementing 5): Xrcc5<m1Btlr>/Xrcc5<m1Btlr>
- Atm (ataxia telangiectasia mutated): Atm<m3Btlr>/Atm<m3Btlr>
- Nfkb2 (nuclear factor of kappa light polypeptide gene enhancer in B cells 2, p49/p100): Nfkb2<m2Btlr>/Nfkb2<m2Btlr>
- Avpr1a (arginine vasopressin receptor 1A): Avpr1a<tm1Sbhu>/Avpr1a<tm1Sbhu> PMID:12576226
- Cd72 (CD72 antigen): Cd72<tm1Jrp>/Cd72<tm1Jrp> PMID:10549631
- Mirc30: Mirc30<tm1.2Rdf>/Mirc30<tm1.2Rdf> PMID:20060366
- Aldh1l2 (aldehyde dehydrogenase 1 family, member L2): Aldh1l2<em1(IMPC)Kmpc>/Aldh1l2<em1(IMPC)Kmpc>
- Siglecg (sialic acid binding Ig-like lectin G): Siglecg<tm1Lnit>/Siglecg<tm1Lnit> PMID:17572677; Siglecg<tm1Yliu>/Siglecg<tm1Yliu> PMID:17912374; Siglecg<M3Btlr>/Siglecg<M3Btlr>; 1 more
- Samsn1 (SAM domain, SH3 domain and nuclear localization signals, 1): Samsn1<tm1Xyw>/Samsn1<tm1Xyw> PMID:19923443
- Card11 (caspase recruitment domain family, member 11): Card11<m3Btlr>/Card11<m3Btlr>; Card11<M5Btlr>/Card11<M5Btlr>; Card11<M5Btlr>/Card11<+>; 1 more
